microtubule stabilizing activity
Bos taurus, Gene Ontology annotations

A protein-containing complex stabilizing activity that prevents dissociation of microtubules.

Identifier: GO:0140778
Parent terms: is a protein-containing complex stabilizing activity
Aspect: molecular function
Evidence codes: IBA biological aspect of ancestor; IEA electronic annotation

Genes annotated directly (3):
- MAP7D2 (MAP7 domain containing 2): enables, IEA
- MAP4 (microtubule associated protein 4): enables, IBA
- LIMA1 (LIM domain and actin binding 1): enables, IEA
